Organism: Gallus gallus
Source: Gene Ontology annotations
Aspect: molecular function
Evidence codes: IBA biological aspect of ancestor; IEA electronic annotation; ISS sequence or structural similarity

Genes annotated directly (11):
- NGF (nerve growth factor): enables, IEA
- SPOCK2 (SPARC/osteonectin, cwcv and kazal like domains proteoglycan 2): enables, IBA
- RECK (reversion inducing cysteine rich protein with kazal motifs): enables, IEA; ISS
- RARRES1 (retinoic acid receptor responder 1): enables, IBA; IEA
- TIMP4: enables, IEA; IBA
- LXN (latexin): enables, IBA; IEA
- FAM210A (family with sequence similarity 210 member A): enables, IEA
- SPOCK1 (SPARC/osteonectin, cwcv and kazal like domains proteoglycan 1): enables, IBA; IEA
- TIMP2: enables, IEA; IBA
- TIMP3: enables, IEA; IBA
- FETUB (fetuin B): enables, IBA

GO term: metalloendopeptidase inhibitor activity
Binds to and stops, prevents or reduces the activity of metalloendopeptidases, enzymes that catalyze the hydrolysis of nonterminal peptide bonds in a polypeptide chain and contain a chelated metal ion at their active sites which is essential to their catalytic activity.
Identifier: GO:0008191
Parent terms: is a endopeptidase inhibitor activity
